Organism: Homo sapiens
Source: miEAA, miRBase Seed family mature

microRNAs (1):
- hsa-miR-6726-3p

microRNA set: UCGCCCU
